Disease: proteosome-associated autoinflammatory syndrome 3
Species: Rattus norvegicus
Database: Rat Genome Database disease ontology annotations
Description: An autosomal recessive syndrome with onset in early infancy. Affected individuals present with nodular dermatitis, recurrent fever, myositis, panniculitis-induced lipodystrophy, lymphadenopathy, and dysregulation of the immune response, particularly associated with abnormal type I interferon-induced gene expression patterns. (OMIM)
Identifier: DOID:0060916
Synonyms: PRAAS3; proteosome-associated autoinflammatory syndrome 3, digenic; PSMB4-RELATED CONDITION
Parent terms: is a autosomal recessive disease; is a proteasome-associated autoinflammatory syndrome; is a digenic disease
Evidence codes: ISO sequence orthology

Genes annotated directly (1):
- Psmb4 (proteasome 20S subunit beta 4): ISO from OMIM; ISO from ClinVar PMID:25741868
